negative regulation of NAD(P)H oxidase activity (GO:0033861)
Mus musculus, miEAA, GO Annotations indirect mature

microRNAs (4):
mmu-let-7a-5p, mmu-let-7e-5p, mmu-miR-125a-5p, mmu-miR-96-3p
